ESR1 mouse
Mus musculus, Enrichr library TRRUST Transcription Factors 2019

Set type: curated targets of a transcription factor
Resource: https://www.grnpedia.org/trrust/

Genes (29):
- Bmp2 (bone morphogenetic protein 2)
- Casp12 (caspase 12)
- Ccnd1 (cyclin D1)
- Cdkn1a (cyclin dependent kinase inhibitor 1A)
- Cyp19a1 (cytochrome P450, family 19, subfamily a, polypeptide 1)
- Esrra (estrogen related receptor, alpha)
- F12 (coagulation factor XII (Hageman factor))
- Fasl (Fas ligand)
- Fos (Fos proto-oncogene, AP-1 transcription factor subunit)
- H19 (H19, imprinted maternally expressed transcript)
- Igf1 (insulin-like growth factor 1)
- Ltf (lactotransferrin)
- Nell2 (NEL-like 2)
- Nrf1 (nuclear respiratory factor 1)
- Myc (Myc proto-oncogene, bHLH transcription factor)
- Nr0b2 (nuclear receptor subfamily 0, group B, member 2)
- Pik3r1 (phosphoinositide-3-kinase regulatory subunit 1)
- Pou3f1 (POU domain, class 3, transcription factor 1)
- Pparg (peroxisome proliferator activated receptor gamma)
- Ptgs1 (prostaglandin-endoperoxide synthase 1)
- Slc2a4 (solute carrier family 2 (facilitated glucose transporter), member 4)
- Slc7a1 (solute carrier family 7 (cationic amino acid transporter, y+ system), member 1)
- Srebf1 (sterol regulatory element binding transcription factor 1)
- Stat3 (signal transducer and activator of transcription 3)
- Stat5a (signal transducer and activator of transcription 5A)
- Tac2 (tachykinin 2)
- Th (tyrosine hydroxylase)
- Tnfsf11 (tumor necrosis factor (ligand) superfamily, member 11)
- Vegfa (vascular endothelial growth factor A)
